Organism: Homo sapiens
Source: Harmonizome
Phenotype-causing gene mutations of human phenotypes from disease knowledgebases

## multiple joint contractures
Genes: FLNA, MED12, NDE1, UBA1

## recurrent mycobacterial infections
Increased susceptibility to mycobacterial infections, as manifested by recurrent episodes of mycobacterial infection. (Human Phenotype Ontology, HP_0011274)
Genes: CYBB, GATA2, IKBKG, STAT1, TYK2

## aplasia/hypoplasia of the biceps
Absence or underdevelopment of the biceps muscle. (Human Phenotype Ontology, HP_0009782)
Genes: LMX1B

## cardiac shunt
Pattern of blood flow in the heart that deviates from the normal circuit of the circulatory system. (Human Phenotype Ontology, HP_0001693)
Genes: ACVRL1, ENG, FOXF1

## bowing of limbs due to multiple fractures
Curvature of the shafts of the long bones due to multiple fractures. (Human Phenotype Ontology, HP_0003023)
Genes: COL1A1, COL1A2, PPIB

## small cerebral cortex
Reduced size of the cerebral cortex. (Human Phenotype Ontology, HP_0002472)
Genes: ASPM, CDK5RAP2, CPAP, MCPH1

## peripheral visual field loss
Loss of peripheral vision with retention of central vision, resulting in a constricted circular tunnel-like field of vision. (Human Phenotype Ontology, HP_0007994)
Genes: CNGB1, CRX, GUCY2D, PDE6A, PRPH2, ROM1

## abnormality of the proximal phalanx of the hallux
In contrast to the proximal phalanges of the digits 2-5, the proximal phalanx of the big toe is embryologically equivalent to the middle phalanges of the other digits, whereas the first metatarsal is embryologically of phalangeal origin and as such equivalent to the proximal phalanges of the other digits. (Human Phenotype Ontology, HP_0010052)
Genes: IHH, RAB23

## medullary thyroid carcinoma
A follicular thyroid carcinoma that has_material_basis_in parafollicular cells. (Human Disease Ontology, DOID_3973)
Genes: NTRK1, RET

## muscle flaccidity
A type of paralysis in which a muscle becomes soft and yields to passive stretching, which results from loss of all or practically all peripheral motor nerves that innervated the muscle. Muscle tone is reduced and the affected muscles undergo extreme atrophy within months of the loss of innervation. (Human Phenotype Ontology, HP_0010547)
Genes: CACNA1S, SCN4A

## aplasia/hypoplasia of the middle phalanx of the 2nd finger
Genes: BMP2, BMPR1B, GDF5, MYCN, RUNX2

## squamous cell carcinoma of the skin
Squamous cell carcinoma of the skin is a malignant tumor of squamous epithelium. (Human Phenotype Ontology, HP_0006739)
Genes: DDB2, ERCC3, TERC, XPC

## abnormality of lower eyelashes
Genes: SF3B4, TCOF1

## cerebral vasculitis
Inflammation of the blood vessels within the brain. (Human Phenotype Ontology, HP_0005318)
Genes: DOCK8, PNP

## depletion of components of the alternative complement pathway
Genes: CFH

## retinal hemangioblastoma
Genes: VHL

## increased blood urea nitrogen (bun)
An increased amount of nitrogen in the form of urea in the blood. (Human Phenotype Ontology, HP_0003138)
Genes: ADAMTS13, ELP1

## overtubulated long bones
Overconstriction, or narrowness of the diaphysis and metaphysis of long bones. (Human Phenotype Ontology, HP_0006391)
Genes: LMNA, ZMPSTE24

## abnormality of the sixth cranial nerve
An abnormality of the abducens nerve. (Human Phenotype Ontology, HP_0011348)
Genes: TRPV4

## short middle phalanx of the 2nd finger
Hypoplasia (congenital reduction in size) of the middle phalanx of the second finger, also known as the index finger. (Human Phenotype Ontology, HP_0009577)
Genes: RUNX2

## hypoplastic-absent sebaceous glands
Genes: EDA

## renal magnesium wasting
High urine magnesium in the presence of hypomagnesemia. (Human Phenotype Ontology, HP_0005567)
Genes: CLDN16, CLDN19, FXYD2, IFT122, SLC12A3

## broad metacarpal epiphyses
Increased side-to-side width of the metacarpal epiphyses. (Human Phenotype Ontology, HP_0006146)
Genes: IHH

## confetti-like hypopigmented macules
Genes: MEN1

## progressive conductive hearing impairment
A progressive type of conductive deafness. (Human Phenotype Ontology, HP_0008607)
Genes: NOG

## cortical thickening of long bone diaphyses
Abnormal thickening of the cortex of the diaphyseal region of long bones. (Human Phenotype Ontology, HP_0005791)
Genes: TGFB1

## low-frequency sensorineural hearing impairment
A form of sensorineural hearing impairment that affects primarily the lower frequencies. (Human Phenotype Ontology, HP_0008573)
Genes: WFS1

## pulmonary artery aneurysm
An aneurysm (localized balloon-like outward bulging) in the pulmonary artery. (Human Phenotype Ontology, HP_0004937)
Genes: EFEMP2, TGFBR1, TGFBR2

## abnormality of the greater sacrosciatic notch
An abnormality of the sacrosciatic notch, i.e., the deep indentation in the posterior border of the hip bone at the point of union of the ilium and ischium. (Human Phenotype Ontology, HP_0010456)
Genes: COL11A1, COL2A1, DYM, GUSB, PCYT1A

## hypoplastic anemia
Anemia with varying degrees of erythrocytic hypoplasia without leukopenia or thrombocytopenia. (Human Phenotype Ontology, HP_0001908)
Genes: HBB, MVK, RMRP, RPS19


Collection: HPO Gene-Disease Associations
